Organism: Rattus norvegicus
Source: miEAA, miRWalk Pathways mature

microRNAs (2):
- rno-miR-126a-3p
- rno-miR-126a-5p

microRNA set: rno00232 Caffeine metabolism
